microRNA set: STAT1
Species: Rattus norvegicus
Database: miEAA, miRTarBase mature

microRNAs (1):
rno-miR-146a-5p
